M15.115
Homo sapiens, BloodGen3 blood transcription modules

Module aggregate: A2
Method: co-expression across 16 blood transcriptome conditions

Genes (16):
ACVR2A, BPTF, CACNA2D4, DLAT, ESRRAP2, GATD3, GK5, IL16, LPAR1, HS.551137, OBI1, PALLD, PHF14, SCRN1, TAF1B, WDR12
